# bacterial sepsis

Organism: Mus musculus
Source: Rat Genome Database disease ontology annotations
Evidence codes: IMP mutant phenotype; ISO sequence orthology

A bacterial infectious disease has material basis in Bacteria.

Genes annotated directly (1):
- Trem1 (triggering receptor expressed on myeloid cells 1): ameliorates, ISO PMID:16960786 | exacerbates, IMP PMID:17230441 | treatment, ISO PMID:21507332

Further genes annotated to more specific terms (180):
F3, Ephx2, Agtr2, Cxcl5, Slc38a5, Prkaa1, Igfbp1, Apoa1, Cpb2, Csf3, Aldoa, Il13, C5ar1, Otc, Asl, F2, Mt2, Myh6, Ptgs2, Hsf1, Ltc4s, Serpinf1, Mme, Plat, Ptger1,
Socs3, Ahr, Lpcat1, Hmox1, Nfkbia, Cish, Pck1, Ptafr, Gpt, Ccl2, Vcam1, Hmgcr, Abcb1b, Abcc8, Agtr1a, Lcn2, Proc, Apoe, Igfals, Thbd, Bcl2, Mapk8, Icam1, Igfbp5, Adipor2,
Il27, F8, Tfpi, Apob, Keap1, Cebpb, Casp7, Adra2a, Akp3, Socs1, Tnf, Sparc, Adamts1, Csf2, Serpinc1, Cbs, Ccr1, Nfe2l2, Cxcl1, Hmgb1, Gch1, Il1rn, Cfh, Ptgis, Timp3,
Adipoq, Il1b, Map2, Itih4, Ren1, Slpi, Hspd1, Ass1, Vwf, Stat5b, Slc18a3, Mc4r, Mmp3, Il17a, Bax, Ghr, Irs1, Gfer, Foxp3, Lbp, Cx3cl1, Pecam1, Sod2, Slc22a2, Gsr,
Mir146, Cd40, Edn1, Slc22a1, Akt1, Nr3c1, Atf2, Il6, Cd14, Tbxa2r, Tlr2, Epo, Nos3, Ache, Myh7, Casp1, Ido2, Ptger2, Cxcl2, Mif, Fcgr3, Serping1, Igf1, Htr2a, Pgf,
Abcb11, Atp5f1a, Casp3, Slc7a5, Ptger3, Pck2, Bche, Pla2g7, F12, Itgb3, Mapk14, Serpine1, Mir155, Ifng, Plaur, Abcb1a, Ccl5, Nod2, Pcsk1, Pf4, Cs, Muc2, Mt3, Hspa9, Npy,
Il10, Ep300, Crp, Pparg, Pcsk2, Actc1, Ido1, Ace, Prkn, Fas, Tdo2, Casp9, Irak3, F7, Itga2b, Igfbp3, Slc38a3, Il1a, F5, Mbl2, C3, Alox5, Fga, Cps1, Nos2,
Tirap, Tlr4, Abcc2, Tbxas1, Ptger4

Identifier: DOID:0040085
Parent terms: is a bacterial infectious disease; is a Sepsis
Child terms with annotated genes: Bacteremia (181)
